Organism: Mus musculus
Source: ChIP-Atlas target genes
Method: ChIP-seq peaks within 1 kb of the transcription start site, averaged over public experiments; at most 1,000 genes are listed

Genes ranked by mean peak score (1000):
Med4, Nipsnap2, Gins4, Plcd3, Acbd4, Exd1, Chp1, Vps36, Adprs, Sh3glb1, Nudt15, Pkn3, Tox4, Rab2b, Wrap53, Trp53, Top1mt, Synm, Rbm17, Atp5mc2, Ddx47, Lsm11, Plekhg4, Ccdc110, Dhx8,
Vps18, Rplp0, Rapgef1, Man2b2, Myrf, Cilk1, Apba1, Piezo1, Irak2, Kdm3b, Dhrs13, Abca14, Comtd1, Fitm2, Adrm1, Cacnb3, Ntn5, Dnajc11, Scnn1g, Slc48a1, Ltbp2, Sh3gl1, Lingo1, Tmem270, Exosc8,
Alg5, Zcwpw2, Azi2, Clpb, Ext2, Bms1, Bambi, Atp6v0d1, Rsad1, Prss50, Wdr70, Itgbl1, Cirbp, Fbxo7, Aanat, Gorasp2, Parl, Lrfn2, Erlin2, Asb6, Nsfl1c, Map3k15, Zfp398, Tnfaip3, Get1,
Tafa5, Fdxacb1, Cfap68, Dennd6b, Mterf1a, Snapin, Api5, Nob1, Mtres1, Dand5, Crybg1, Ap5s1, Mrps33, Ints7, Dtl, Mterf1b, Ciao3, LOC114841036, Fkbp2, Ago1, Srcin1, Dpep3, Nae1, Ca7, Crls1,
Diaph1, Pafah2, Nop14, Grk4, Denr, Gemin4, Dbil5, Ube3d, Bbs10, Rps3a1, Erbb3, Ocstamp, Mrpl34, Abhd8, Got2, Meak7, Psmd6, Wdr41, Col1a1, Fam133b, Vps13d, Srp9, Polr2j, Def8, Mnd1,
Atp5mj, Kif23, Pfkfb3, Rrp1, Snrpd1, Rilp, Cep164, Hsd3b7, Chd9, Sh3bp5, Mtus2, Klf1, Eid2b, Lrrc59, Chd8, Scai, Tpm1, Cep120, Kifc1, Cenps, Kifc5b, Endov, Utp25, Specc1, Rpp14,
Htd2, Tmem170, C1qbp, Prss48, Agfg1, B3gnt9, Ccny, Pabpc4, Calb2, Lhfpl7, Ndufc1, Cpsf1, Nrg2, Grk5, Timm21, Fbxo15, Fuca1, Extl3, Med11, Mapk1ip1l, Miso1, Pih1d1, Aldh16a1, Mtnr1a, Dtwd2,
Usp2, Psmc6, Crbn, Pgam5, Ndufa6, Noc3l, Ndufs2, Chd1l, Rnf14, Mien1, Stag1, Dennd10, Adck5, Pdrg1, Nol11, Map7, Tedc1, Ppif, Atad2b, Abca1, Faf2, Nat8f4, Setmar, Ptpru, Scap,
Amz2, Gucy2g, Nbn, Secisbp2, Dusp23, Trappc3, Necab2, Csk, Ap4e1, Crhr1, Hlcs, Wdr37, Stag2, Rps17, Copg1, Haspin, Ythdf2, Hjurp, Dpp8, A730008H23Rik, Rint1, Cd300lg, Mrps16, Esco1, Mrpl17,
Aaas, Trrap, Rnf216, Zfp638, Dtd1, Dagla, Mis18bp1, Rgs9, Vps4a, Stxbp3, Atp5me, Tctn3, Entpd1, Ddx46, B4galnt1, Slc36a1, Fcho2, Rwdd3, Rab12, Abca3, Abca17, Pds5b, Nrxn2, Tsfm, B3gat2,
Uqcrc1, Tas1r1, Nol9, Tbc1d9b, Rabggta, Kdelr1, Cbl, Ccdc124, Ndufaf4, Asf1b, Phax, Aldh7a1, Radil, Ddx20, Lyrm9, Pfn4, Rtca, B3glct, Nudt17, Katnbl1, Zc3h14, Rpl5, Ing5, Alcam, Zzz3,
Kcnh1, Snrpe, Becn1, Slc39a13, Gtf2h2, Cdiptos, Cdipt, Tram1, Clcn4, Rnf214, Pcsk7, Fam3c, Abcc5, Spart, Igsf11, Ints1, Atxn7l1, Trappc5, Mettl21a, Lpcat4, Prmt3, Dhx30, Ddx18, Stra8, Slx1b,
Bola2, Nabp2, Kif1b, Dync1li2, Gbp3, Ermp1, Tamm41, Tmem106c, Cfap299, Syn3, Cul5, B9d1, Wwox, Slc26a6, Utp3, Usf2, Fam171a2, Ttc9b, Mlf2, Ahcyl1, Cdk9, Mtmr6, Csnk2a2, Smap2, Jrk,
Wdfy2, Foxo6, Arl2, Nipal3, Tex22, Rcc1, Dnm1, Ppp2cb, H13, Cog2, Ttyh1, Lsr, Fam187b, Atg101, Tfeb, Hcrt, R3hcc1, Xtbd1, Erc2, Matcap2, Crem, Prcp, Ddias, Flt3l, Rpl10a,
Plekho2, Gaa, Plec, Sars2, Mrps12, Epc1, Polr2c, Pde2a, Ints14, Pcdhac1, Spata20, Abhd18, Inpp5e, 6820408C15Rik, Mapt, Dip2b, Snx18, Polr3a, Mettl25, Ccdc59, Letmd1, Tmem14a, Kctd18, Eif3g, Timm22,
Fem1a, Nus1, Rgcc, Msh3, Dhfr, Coro2a, Aurkaip1, Uchl3, Exosc6, Ark2n, Ndufb7, Meaf6, Kptn, Rev1, Rac3, Mdm2, Rps29, Arl8b, Mc1r, Abhd16a, Wdr38, Lmtk2, Ruvbl2, Rars1, Gys1,
Kctd15, Coil, Smim8, Phrf1, Wdr18, Ddx41, Ehd2, Upf3a, Rhot1, Kdm1a, Afmid, Ccdc126, Hif1an, Cyp46a1, Fchsd2, Tmem65, Cercam, Spata33, Chmp1a, Zbtb45, Necap1, Rnf141, Coxfa4l3, Arpc3, Slc35b2,
Ngdn, Mafa, Gm13290, Gm13289, Gm13285, Zfp341, Med23, Pts, Tpr, Odr4, Zfp786, Mgat5b, Gnpda1, Fam241b, Ovca2, Slc9a1, Snai1, Rab3ip, Pxn, Klhdc8b, Ccdc71, Plin3, Them6, Polr3e, Eif2s1,
Atp6v1d, Fmc1, Pink1, Adsl, Smim12, Cdk5rap3, Bspry, Rprm, Aars2, Ndufb10, Alkbh2, Gm3336, Nol7, 2610524H06Rik, Tmem44, Sgpl1, Snx11, Hbq1a, Paip2, Trex1, Fis1, Nudt5, Cdc123, Rpl36, Tm7sf2,
Mlst8, Avl9, Casp2, Rerg, Snx19, Entpd6, Pigo, Tlcd1, Apbb2, Nyap1, Rpl26, Ankrd39, Nckipsd, Pou2f2, Pfdn4, Ankrd46, Tmem260, Suds3, Nectin1, Rab5if, Pstk, AI413582, Zfp90, Slc35f1, Gpr135,
Tent5b, Rasal1, Zfp619, Mast1, Spock1, Itga3, Ccdc71l, Zc3h7a, Kifap3, Hs1bp3, Tmem141, Inhbe, Abt1, Tab1, Ocel1, Gosr1, Nle1, Sik2, Ets2, Ankrd2, Echdc1, Mei4, Steap1, Gm13288, Ccin,
Tinf2, Lsm4, Tcerg1, Pigc, 4930558K02Rik, Frg1, Nceh1, Sema4c, Rhog, Cbfa2t3, Fam90a1b, Apoo, Hook2, Mrpl39, Rab32, Grik4, Dpep2, Med13, Tirap, Mical3, P4ha1, Cdk17, Hcrtr1, Limk2, Tyw3,
Tesk1, Cryz, Mthfd1l, Pcbp2, Pigz, Ccdc88c, Mycl, Nfkbil1, Atp6v1g2, Mrps2, Med20, Gm20517, Bysl, Rab29, Spns1, Ppm1f, Slc30a5, Tcerg1l, Dmtn, Mycn, Wif1, Lmbrd1, Gm3667, Mapk9, Bmp1,
Pop7, Pomk, Nifk, Ep400, Oma1, Ciz1, Pex7, Ap1m2, Elavl4, Hdac10, Rrp9, Parp3, Tspan18, Cenatac, Nsmce4a, Actb, Trpc4ap, M6pr, Dennd4b, Btbd6, Dner, Cep85, Rraga, Dusp13, Crtac1,
Cep135, Stmp1, Xylb, Sncb, Epb41l4b, Tmem201, Cnih1, Trpm3, Tk1, Jag2, Hnrnpdl, Enoph1, Col27a1, Bcl6b, Eef2kmt, Gfm1, Ptpn2, Mfsd8, Muc1, Nkiras2, Slc25a5, P3h4, Ift46, Faap20, Chct1,
Rad51d, Slc6a19, Ccdc83, Man2a2, Npc1, Cacybp, Wbp2, Ube2ql1, Nr2c1, Kxd1, Tsen54, Sf3b2, Caskin2, Tfdp2, Tchp, Ndufab1, Sfi1, Rai1, Ppard, Rps14, D030056L22Rik, Rdh14, Psmc4, Hnrnph1, Tbata,
Rps6ka1, Rpl37, Zfp560, Dph7, Mxi1, Mthfd2, Depdc1b, Vps37d, Plcb1, Pmpcb, Mtf1, Rpgrip1l, Fto, Hbq1b, Ankrd6, Cds2, Carm1, Bola3, Slc35b1, Fcor, Farp1, Mrps14, Dnmbp, Brd7, Ndufaf3,
Polr1f, Cdc42ep2, Tprkb, Nat8f1, Tmed4, BC004004, Eeig2, Ttc5, Rhof, Pop5, Urgcp, Uchl5, Ro60, Sdk1, Igf1r, Cemip, Bpi, Lmo1, Iqgap2, Fmnl3, Mtdh, Slc12a9, Lrig2, Nhlrc1, Neurog2,
Ascl4, Cpne8, Thumpd2, Samd4b, Gmfg, Tmem95, Thap11, Zbtb33, Cfap54, Saal1, Zdhhc1, Ube2q1, Ttll4, Vezt, Islr2, Fgd6, Slitrk5, Ush1g, Otop2, Cdc14b, Nog, Dgcr6, Det1, Ess2, Myl6,
Adnp, Bcl2l1, Ehd1, Rbm15b, Ephb1, Fam178b, Ap1m1, Fkbp10, Tor1aip2, H3f3b, Rps5, Dnajb9, Ankrd13d, Rsf1, Magix, Aamdc, Pold1, Tdrd7, Stim1, Lrrc24, C030006K11Rik, Cutc, Cox15, Ubqln4, Lamtor2,
Rab27a, Smarcd1, Mmgt2, Lrrc75a, Zcchc4, Arhgap39, Csmd3, Rimbp3, Flnb, Edar, Fbxo42, Cog1, Scaf8, Itpk1, Drd1, Cnnm2, Reps1, Abca2, Dbnl, Rusc1, Egfl7, 2900026A02Rik, Ppp5c, Dlk2, Zbtb34,
R3hcc1l, Smc3, Slc25a28, Cux2, Gabpb2, Dstyk, Nomo1, Coro1c, Tpd52l1, Plekhb1, Rasgrp2, Marveld3, Sp2, Dhcr7, Mrpl23, Sco2, Zfp746, Stpg1, Nck1, Otud3, Pdlim7, Rasd1, Tcf25, Map2k7, Pagr1a,
Nlrx1, Asl, Tgfb3, Qtrt2, Ccdc191, Tor1aip1, Clu, Tstd3, Scpep1, Ccbe1, Ctxn1, Gadd45b, Borcs5, Gm2237, Bicdl2, Cxxc1, Kctd6, Hmg20b, Mro, Tigd2, Pxylp1, Sf3a3, Prpf18, Selenot, Dctpp1,
Ddx24, Sys1, Slain2, Zc3h12b, Kcnj6, Abcb8, Midn, Spag1, Rpl11, Trim46, Krtcap2, Ift38, 1700037C18Rik, Rhou, Trim65, Gse1, Map2k1, Rab37, Bod1l, Map4k5, Atl1, Mc5r, Pnp, Dgkz, Rbm45,
Cnep1r1, Cdh23, Wnt7a, Sdf4, B3galt6, Usp9x, Nckap1, Ythdc2, Cdkn2b, Tap2, Armc5, Zfp696, Slc30a1, Crocc, Ap5b1, Slc43a2, Bhlhe40, Pcp4, Cfap97d1, Yipf6, Suclg1, Ndufv1, Ppdpf, Epb41l4a, Col23a1,
Dpysl3, Alyref2, Nop10, Nup214, Ap1ar, Psg16, Unc45a, Nme6, Mbd1, Eif3f, Prickle4, Frs3, Stat6, Trpv2, Yjefn3, Prdx1, Man2c1, Slco5a1, Rtbdn, Rbm4b, Sik3, Pafah1b2, Ctcfl, Fxr2, Fimp1,
Rtn2, Fam220a, Zfp248, Snapc5, Stk4, Bbc3, Coq2, Ino80d, Gm13287, Dact3, Atxn2l, Gm13272, Rufy2, Dnm1l, Ggnbp1, Bak1, Iscu, Fuz, Atg16l2, Uckl1, Ccna2, Kifc2, Ttc34, Rpl36a, Fam151b,
Adamts17, Gm13276, Gtpbp4, Rbis, Hic1, Tpbgl, Nup210, Atxn7l3b, Ror1, Rnf43, Mical2, Slc25a45, Taf1c, Cdk20, Gm9222, Ankle1, Nudt8, Kmt2b, Ppp2r2a, Med15, Zfp113, Utp6, Decr2, Slc35e4, Rmnd5a,
Zfp280b, Sfr1, Zfp593, Ablim3, Smu1, Mob3b, Sybu, Ptpre, Elob, Tcaf2, Dhx34, Cstdc2, Smarcad1, Megf10, Mmaa, Slc33a2, Syt17, Pip5k1c, Tph2, Lgi4, Dhx16, Faap100, Esr2, Gli2, Alkbh4,
Tex261, Polr2h, Clcn2, Acss2, Dhx32, Dusp1, Rusc2, Zfp282, Gstm1, Tango6, Prickle1, Sh3rf3, Slc25a38, Ranbp2, Smpd4, Tnfaip8l2, Slc3a2, Sema3d, Rfc2, Ryr2, Zfp469, Tmem231, Gm13275, Odf2l, Nit2

Factor: Wiz (widely-interspaced zinc finger motifs)
